# RHOXF2 (Rhox homeobox family member 2)

Organism: Homo sapiens
Source: ChEA3 tissue library, skin
Content: genes co-expressed with the factor in samples of this tissue

Co-expressed genes (300):
RP11-886H22.1, BTC, HIPK1, ANKDD1B, GTF2IP1, RGS22, MYB, DRC5, RABL2A, ECRG4, SPAG16, RFX3, TRA2A, RP11-569G9.7, PCMTD1, AL928654.7, L3MBTL4, MRPS36P4, FAM13C, ECT2L, AKTIP, ZNF273, SAXO2, KIF21A, NPY1R,
ZFP14, ZC2HC1A, CNTD1, TFAP2C, KMT2E, CA13, CLDN16, MAT2B, RAB1A, CH507-9B2.9, AADACL2, PHYHIPL, CFAP91, CIBAR2, HAL, CLDN8, IQANK1, PDCD4, MEAF6, NACA4P, PANK1, PTPN20, DNAAF1, C11orf71, CD1E,
PPP4R3A, KCNN3, CD9, USP6, GLCCI1, ARHGEF35, CD1A, RHOXF1, ZFAND6, TRIT1, OTUD1, ANKRD46, SLC9C1, NDUFA5, CTD-2290C23.1, CCDC152, CTD-2287O16.1, GSTA3, DNAH6, CFAP47, TPT1P3, GABARAPL2, SPEF2, CCL15-CCL14, TMEM168,
TMPRSS11GP, RP11-35D5.4, BCL11B, CLCN3, DNAH7, CP, UVSSA, MYLK4, GIPC2, GATM, AC025335.1, KLRF2, CYP2B7P, ID4, C6, RAB14, CCDC39, SIAH1, DNAH9, ANKRD66, GJA1, TNFRSF13C, ERBB4, PSMD5, RABGAP1L,
REEP1, ENKUR, GLTP, NEBL, FBXO3, PPP1R36, SERPINI2, LZTFL1, CPEB3, RP1-278E11.3, SH3BP2, NAB1, SH3D19, STOML3, SPAG17, PPP1R2, RAB6A, CDHR3, VWA3B, GLB1L3, RAB3D, CCDC180, C1orf87, MRFAP1L1, RSPH1,
LRRC1, RPS3AP47, MAP3K19, MAF, YTHDF2, WDR49, DRC1, DCDC1, CLINT1, PLEKHG7, COQ10A, OR7E37P, HMGB3P7, P2RY14, NAP1L2, AXIN2, MAP4K5, SMIM14, KIAA0825, RP11-715G15.2, RPL23, AC074367.1, OR4C4P, P2RY1, SPAG6,
NME8, H3-3B, CENPUP2, MBTD1, RERGL, HECA, CDC37L1, ZBTB18, AK7, H3-3A, CPEB2, MKRN1, SRRM1, AC005251.3, NPM1P41, RAB40B, ERICH3, FAM81B, OARD1, ZBTB43, ACADL, SCGB3A1, RNF149, ALG13, WFDC6,
FBXW7, DTHD1, OTUD7A, RP1, RASSF9, TSPAN8, PEX11B, PPP6C, FAM153A, CLEC2A, NPTN, FAM135A, HNRNPH1, AC114812.9, PLEKHS1, SRGAP2C, ZNF677, TSPAN13, RP11-141C7.3, DRC7, ENDOU, MCM9, RP11-129G17.2, SFTPA1, MMD,
SNTN, MTCO1P21, YTHDC1, CFAP206, HMGB1P23, N4BP2L1, ETFBKMT, MTHFD2L, COIL, NEIL2, C1orf56, NCAPGP2, PLGLB1, MPIG6B, CDC42SE2, SLC34A2, WDR38, GCH1, RNFT1P2, ZNF548, CNTNAP3B, VPS36, RIOX2, SFTPB, GAN,
SLC22A3, CYP2C8, LRGUK, SLC15A1, CLXN, CAPSL, DNAH5, HYDIN, CFAP77, CNTN5, MANSC1, UBE2B, MTMR11, RPEL1, OR7E155P, MAX, ZDHHC20P3, PRELID3BP5, MUC4, OR5P1P, RP11-550I15.1, SCGB1A1, RP3-382I10.2, CTC-535M15.1, CIMIP2B,
NANOGP4, MYLIP, ARGLU1, FAM153B, LRRC18, UQCRFS1P3, KIR2DL4, CCDC187, CFAP43, PREPL, NACA3P, ARX, AC018641.7, TNFRSF19, RP11-481N16.1, MYO6, POLR2M, SLC22A5, CYCSP38, OR2A9P, ZMAT1, TTC32, YPEL2, VWA3A, SRSF9P1,
RP11-504P24.3, LDLRAD3, IL5RA, RPL36AP43, ATF7IP2, AC073464.11, ELMOD1, CLPX, XK, RP11-434C1.6, RP11-794P6.2, TCP11X2, PIH1D2, RP4-735N21.1, C1orf210, LRRIQ1, EIF4E, DNAH12, RCOR3, CARF, TCP11X1, FAM204A, PLEKHA1, BCL11A, RPL31P11
